# abdominal ventral muscle cell

Organism: Drosophila melanogaster
Source: Alliance of Genome Resources curated wild-type expression

Any muscle cell (FBbt:00005074) that is part of some abdominal ventral muscle (FBbt:00058996).

Genes expressed here (1):
- GluRIIE (Glutamate receptor IIE): (adult stage, in situ reporter) PMID:25732830

Identifier: FBbt:00003479
Parent terms: is a adult somatic muscle cell of abdomen; part of abdominal ventral muscle
